Gene set: MP_INCREASED_NUMBER_OF_HOWELL_JOLLY_BODIES
Species: Mus musculus
Database: MSigDB 2026.2.Mm, Mammalian Phenotype Ontology
Description: abnormal presence of basophilic nuclear remnants of condensed DNA (1 to 2 um in diameter) in circulating erythrocytes, typically seen in severe hemolytic anemias or after splenectomy; these inclusions are normally removed by the spleen but will persist in individuals with functional hyposplenia or asplenia
Exact source: MP:0010178

Members (11):
- Asxl1 (ASXL transcriptional regulator 1)
- Cbfa2t3 (CBFA2/RUNX1 translocation partner 3)
- E2f4 (E2F transcription factor 4)
- Gata1 (GATA binding protein 1)
- Myb (Myb proto-oncogene, transcription factor)
- Nfe2l2 (nuclear factor, erythroid derived 2, like 2)
- Ppp1r15a (protein phosphatase 1, regulatory subunit 15A)
- Samd9l (sterile alpha motif domain containing 9-like)
- Sin3b (transcriptional regulator, SIN3B (yeast))
- Smap1 (small ArfGAP 1)
- Tlx1 (T cell leukemia, homeobox 1)
